ADCY1 (Homo sapiens): relations recorded in curated interaction databases

ADCY1 interacts with ADCY2 (HPRD) [PMID 8692867]; ATF2 (BIND) [PMID 15546613]; E2F1 (BIND) [PMID 11799067]; E2F4 (BIND) [PMID 11799067, 15525513, 15782160]; FLI1 (BIND) [PMID 15735734]; FZD7 (IntAct/BioGRID) [PMID 28298427]; GCM1 (BIND) [PMID 15864327]; GNAI2 (HPRD) [PMID 2121366]; HNRNPL (BioGRID) [PMID 28611215]; JUN (BIND) [PMID 15546613]; KMT2A (BIND) [PMID 15960974]; MKRN2 (BioGRID) [PMID 32460013]; POLR2A (BIND) [PMID 15899964]; RBL2 (BIND) [PMID 15525513]; SERTAD1 (BioGRID) [PMID 28656888]; SIM2 (BIND) [PMID 11782478]; SUZ12 (BIND) [PMID 15225548]; TAF1 (BIND) [PMID 15899964].